Adenocarcinoma, Sebaceous
Homo sapiens, miEAA, HMDD precursor

microRNAs (2):
hsa-mir-200c, hsa-mir-141
